Thickened calvaria
Homo sapiens, Human Phenotype Ontology gene annotations

The presence of an abnormally thick calvaria.

Identifier: HP:0002684
Synonyms: Calvarial thickening; Calvarium thickened; Increased calvarial thickness; Increased thickness of calvaria; Increased thickness of calvarium; Increased thickness of cranial vault
Parent terms: is a Abnormal calvaria morphology

Genes with this phenotype in their diseases (42):
- AMER1 (APC membrane recruitment protein 1): osteopathia striata with cranial sclerosis (OMIM:300373); Osteopathia striata-cranial sclerosis syndrome (ORPHA:2780, very frequent)
- IFIH1 (interferon induced with helicase C domain 1): Singleton-Merten syndrome 1 (OMIM:182250, 10/11)
- TMEM53 (transmembrane protein 53): craniotubular dysplasia, Ikegawa type (OMIM:619727, 5/5)
- ANKH (ANKH inorganic pyrophosphate transport regulator): craniometaphyseal dysplasia, autosomal dominant (OMIM:123000, 3/3)
- DYM (dymeclin): Dyggve-Melchior-Clausen disease (OMIM:223800)
- ERCC6 (ERCC excision repair 6, chromatin remodeling factor): Cockayne syndrome type 2 (OMIM:133540)
- AXIN1 (axin 1): craniometadiaphyseal osteosclerosis with hip dysplasia (OMIM:620558, 5/5)
- MAN2B1 (mannosidase alpha class 2B member 1): Alpha-mannosidosis, infantile form (ORPHA:309282, occasional); alpha-mannosidosis (OMIM:248500)
- ACBD6 (acyl-CoA binding domain containing 6): neurodevelopmental disorder with progressive movement abnormalities (OMIM:620785, 1/45)
- NONO (non-POU domain containing octamer binding): intellectual developmental disorder, X-linked, syndromic 34 (OMIM:300967, 1/1); Macrocephaly-intellectual disability-left ventricular non compaction syndrome (ORPHA:466791, occasional)
- TMEM67 (transmembrane protein 67): RHYNS Syndrome (OMIM:602152, 1/1)
- CTNNB1 (catenin beta 1): Osteopathia striata-cranial sclerosis syndrome (ORPHA:2780, very frequent)
- ERCC8 (ERCC excision repair 8, CSA ubiquitin ligase complex subunit): Cockayne syndrome type 1 (OMIM:216400)
- GNAS (GNAS complex locus): Pseudohypoparathyroidism type 1A (ORPHA:79443, frequent); pseudohypoparathyroidism type 1A (OMIM:103580)
- CA2 (carbonic anhydrase 2): Osteopetrosis with renal tubular acidosis (ORPHA:2785, occasional)
- DVL1 (dishevelled segment polarity protein 1): autosomal dominant Robinow syndrome 2 (OMIM:616331, 7/9)
- SGMS2 (sphingomyelin synthase 2): calvarial doughnut lesions-bone fragility syndrome (OMIM:126550)
- LRP5 (LDL receptor related protein 5): Osteosclerosis-developmental delay-craniosynostosis syndrome (ORPHA:178377, very frequent); autosomal dominant osteopetrosis 1 (OMIM:607634)
- LRP4 (LDL receptor related protein 4): sclerosteosis 2 (OMIM:614305, 2/2)
- PTH1R (parathyroid hormone 1 receptor): Eiken syndrome (OMIM:600002, 2/2)
- SMS (spermine synthase): intellectual developmental disorder, X-linked, syndromic, Snyder-Robinson type (OMIM:309583, 2/2)
- COL11A1 (collagen type XI alpha 1 chain): Marshall syndrome (OMIM:154780); Marshall syndrome (ORPHA:560, frequent)
- AGA (aspartylglucosaminidase): aspartylglucosaminuria (OMIM:208400); Aspartylglucosaminuria (ORPHA:93, frequent)
- SNX14 (sorting nexin 14): Intellectual disability-coarse face-macrocephaly-cerebellar hypotrophy syndrome (ORPHA:397709, occasional)
- TNFRSF11B (TNF receptor superfamily member 11b): juvenile Paget disease (OMIM:239000)
- PLEKHM1 (pleckstrin homology and RUN domain containing M1): osteopetrosis, autosomal dominant 3 (OMIM:618107, 1/1)
- FLNA (filamin A): Melnick-Needles syndrome (OMIM:309350, 1/1); Otopalatodigital syndrome type 1 (ORPHA:90650, frequent); Otopalatodigital syndrome type 2 (ORPHA:90652, frequent)
- NOTCH3 (notch receptor 3): lateral meningocele syndrome (OMIM:130720, 2/4)
- GLB1 (galactosidase beta 1): GM1 gangliosidosis type 1 (ORPHA:79255, occasional)
- HPGD (15-hydroxyprostaglandin dehydrogenase): hypertrophic osteoarthropathy, primary, autosomal recessive, 1 (OMIM:259100)
- PDE4D (phosphodiesterase 4D): PDE4D haploinsufficiency syndrome (ORPHA:439822, occasional)
- GNPTAB (N-acetylglucosamine-1-phosphate transferase subunits alpha and beta): mucolipidosis type II (OMIM:252500)
- AP1S2 (adaptor related protein complex 1 subunit sigma 2): Fried syndrome (ORPHA:85335, occasional); syndromic X-linked intellectual disability 5 (OMIM:304340, 1/5)
- RUNX2 (RUNX family transcription factor 2): cleidocranial dysplasia 1 (OMIM:119600)
- SLC17A5 (solute carrier family 17 member 5): Salla disease (OMIM:604369)
- PHF6 (PHD finger protein 6): Borjeson-Forssman-Lehmann syndrome (OMIM:301900)
- SFRP4 (secreted frizzled related protein 4): Pyle disease (OMIM:265900)
- POLR3A (RNA polymerase III subunit A): Wiedemann-Rautenstrauch syndrome (ORPHA:3455, frequent)
- CDH11 (cadherin 11): Branchioskeletogenital syndrome (ORPHA:1299, very frequent)
- RPS6KA3 (ribosomal protein S6 kinase A3): Coffin-Lowry syndrome (OMIM:303600)
- SMAD4 (SMAD family member 4): Myhre syndrome (OMIM:139210, 18/18)
- PTDSS1 (phosphatidylserine synthase 1): Lenz-Majewski hyperostotic dysplasia (ORPHA:2658, very frequent)
